Organism: Arabidopsis thaliana
Source: Gene Ontology annotations
Aspect: biological process
Evidence codes: IMP mutant phenotype

Genes annotated directly (1):
- IRE1-1 (inositol requiring 1-1): acts upstream of or within, IMP PMID:23175745 | involved in, IMP PMID:23175745

GO term: positive regulation of autophagy in response to ER overload
The process in which the accumulation of misfolded proteins in the endoplasmic reticulum triggers a response that positively regulates autophagy.
Identifier: GO:0034263
Synonyms: autophagy in response to endoplasmic reticulum overload; autophagy in response to ER stress
Parent terms: is a ER overload response; is a positive regulation of autophagy
